Organism: Sus scrofa
Source: Gene Ontology annotations
Aspect: biological process
Evidence codes: IEA electronic annotation; ISS sequence or structural similarity

Genes annotated directly (3):
- CCNO (cyclin O): involved in, IEA
- MCIDAS: involved in, ISS
- DEUP1 (deuterosome assembly protein 1): involved in, IEA

Further genes annotated to more specific terms (4):
CEP152 CEP63 NFIB PLK4

GO term: multi-ciliated epithelial cell differentiation
The process in which a relatively unspecialized cell acquires the specialized features of a multi-ciliated epithelial cell.
Identifier: GO:1903251
Parent terms: is a columnar/cuboidal epithelial cell differentiation
Child terms with annotated genes: lung ciliated cell differentiation (1); de novo centriole assembly involved in multi-ciliated epithelial cell differentiation (4)
